microRNA set: AXL
Species: Homo sapiens
Database: miEAA, NPInter mature

microRNAs (9):
- hsa-miR-423-3p
- hsa-miR-3184-5p
- hsa-miR-186-3p
- hsa-miR-3150a-3p
- hsa-miR-127-3p
- hsa-miR-139-3p
- hsa-miR-3175
- hsa-miR-144-3p
- hsa-miR-765
